mrgx2
Homo sapiens, Harmonizome dataset GeneRIF Biological Term Annotations

Set type: biological term
Association: gene-biological term associations from literature-supported statements describing functions of genes
Measurement: association by literature curation

Genes (7):
AGT, CAMP, CORT, MAS1, MAS1L, MRGPRD, MRGPRX2
